# positive regulation of IRE1-mediated unfolded protein response

Organism: Rattus norvegicus
Source: Gene Ontology annotations
Aspect: biological process
Evidence codes: IEA electronic annotation; ISO sequence orthology; ISS sequence or structural similarity

Any process that activates or increases the frequency, rate or extent of the IRE1-mediated unfolded protein response.

Genes annotated directly (2):
- Agr2 (anterior gradient 2, protein disulphide isomerase family member): involved in, IEA; ISO
- Tmem33 (transmembrane protein 33): involved in, ISS; IEA; ISO

Identifier: GO:1903896
Synonyms: positive regulation of endoplasmic reticulum unfolded protein response; IRE1 signaling; positive regulation of IRE1 branch of UPR; positive regulation of UPR signaling by IRE1 stress sensor; up regulation of endoplasmic reticulum unfolded protein response; IRE1 signaling; up regulation of IRE1 branch of UPR; up regulation of IRE1-mediated unfolded protein response
Parent terms: is a positive regulation of endoplasmic reticulum unfolded protein response; is a regulation of IRE1-mediated unfolded protein response
Regulates: positively regulates IRE1-mediated unfolded protein response
